# SW1990

Organism: Homo sapiens
Source: Harmonizome dataset Sanger Dependency Map Cancer Cell Line Proteomics
Set type: cell line
Association: gene-cell line associations by differential expression of genes across cell lines
Measurement: protein expression by mass spectrometry

Higher abundance (98):
- MLST8 (MTOR associated protein MLST8)
- RPS15 (ribosomal protein S15)
- CPD (carboxypeptidase D)
- ZNF185 (zinc finger protein 185 with LIM domain)
- CIB1 (calcium and integrin binding 1)
- DHRS9 (dehydrogenase/reductase 9)
- ZMYND11 (zinc finger MYND-type containing 11)
- UFSP2 (UFM1 specific peptidase 2)
- SUCLG1 (succinate-CoA ligase GDP/ADP-forming subunit alpha)
- SNX9 (sorting nexin 9)
- UROS (uroporphyrinogen III synthase)
- SLC38A2 (solute carrier family 38 member 2)
- CCDC88A (coiled-coil and HOOK domain protein 88A)
- PCK2 (phosphoenolpyruvate carboxykinase 2, mitochondrial)
- PNPLA6 (patatin like domain 6, lysophospholipase)
- OSBPL3 (oxysterol binding protein like 3)
- GNG10 (G protein subunit gamma 10)
- TSR1 (TSR1 ribosome maturation factor)
- NDUFA8 (NADH:ubiquinone oxidoreductase subunit A8)
- LY6D (lymphocyte antigen 6 family member D)
- NDUFA3 (NADH:ubiquinone oxidoreductase subunit A3)
- KANK1 (KN motif and ankyrin repeat domains 1)
- CHCHD1 (coiled-coil-helix-coiled-coil-helix domain containing 1)
- CDH11 (cadherin 11)
- SLC6A16 (solute carrier family 6 member 16)
- BCAT1 (branched chain amino acid transaminase 1)
- MYO1D (myosin ID)
- HLA-H (major histocompatibility complex, class I, H (pseudogene))
- PC (pyruvate carboxylase)
- EFNB1 (ephrin B1)
- DNAJB4 (DnaJ heat shock protein family (Hsp40) member B4)
- EEF1E1 (eukaryotic translation elongation factor 1 epsilon 1)
- CTU2 (cytosolic thiouridylase subunit 2)
- HMOX2 (heme oxygenase 2)
- TAP2 (transporter 2, ATP binding cassette subfamily B member)
- SAR1B (secretion associated Ras related GTPase 1B)
- NDUFA7 (NADH:ubiquinone oxidoreductase subunit A7)
- SUCLA2 (succinate-CoA ligase ADP-forming subunit beta)
- SCEL (sciellin)
- TRPM4 (transient receptor potential cation channel subfamily M member 4)
- PPL (periplakin)
- RTCA (RNA 3'-terminal phosphate cyclase)
- CCSER2 (coiled-coil serine rich protein 2)
- COX7C (cytochrome c oxidase subunit 7C)
- NDUFB7 (NADH:ubiquinone oxidoreductase subunit B7)
- COXFA4 (cytochrome c oxidase associated subunit FA4)
- IFT20 (intraflagellar transport 20)
- MGAT2 (alpha-1,6-mannosyl-glycoprotein 2-beta-N-acetylglucosaminyltransferase)
- PDLIM2 (PDZ and LIM domain 2)
- AGPAT1 (1-acylglycerol-3-phosphate O-acyltransferase 1)
- NUB1 (negative regulator of ubiquitin like proteins 1)
- PITRM1 (pitrilysin metallopeptidase 1)
- ACSL3 (acyl-CoA synthetase long chain family member 3)
- KIAA0319L (KIAA0319 like)
- SPTA1 (spectrin alpha, erythrocytic 1)
- TIMM44 (translocase of inner mitochondrial membrane 44)
- DLST (dihydrolipoamide S-succinyltransferase)
- NRM (nurim)
- CSNK2A2 (casein kinase 2 alpha 2)
- COL17A1 (collagen type XVII alpha 1 chain)
- FBXO22 (F-box protein 22)
- MARVELD2 (MARVEL domain containing 2)
- GOLGA5 (golgin A5)
- ITGB4 (integrin subunit beta 4)
- EDN3 (endothelin 3)
- LIG1 (DNA ligase 1)
- ANO1 (anoctamin 1)
- ACTN4 (actinin alpha 4)
- ISOC2 (isochorismatase domain containing 2)
- TUBB4A (tubulin beta 4A class IVa)
- DENND2A (DENN domain containing 2A)
- CTNNA2 (catenin alpha 2)
- RAB35 (RAB35, member RAS oncogene family)
- YRDC (yrdC N6-threonylcarbamoyltransferase domain containing)
- PHLDB2 (pleckstrin homology like domain family B member 2)
- OGDH (oxoglutarate dehydrogenase)
- CRYBG3 (crystallin beta-gamma domain containing 3)
- UBXN4 (UBX domain protein 4)
- MPPE1 (metallophosphoesterase 1)
- FDXR (ferredoxin reductase)
- SYTL1 (synaptotagmin like 1)
- MYADM (myeloid associated differentiation marker)
- FRRS1 (ferric chelate reductase 1)
- VARS2 (valyl-tRNA synthetase 2, mitochondrial)
- TAP1 (transporter 1, ATP binding cassette subfamily B member)
- STS (steroid sulfatase)
- CDNF (cerebral dopamine neurotrophic factor)
- ITGA6 (integrin subunit alpha 6)
- SAP130 (Sin3A associated protein 130)
- BAD (BCL2 associated agonist of cell death)
- PODXL (podocalyxin like)
- NDUFS4 (NADH:ubiquinone oxidoreductase subunit S4)
- COX6A1 (cytochrome c oxidase subunit 6A1)
- ACO2 (aconitase 2)
- SDHB (succinate dehydrogenase complex iron sulfur subunit B)
- TAF6 (TATA-box binding protein associated factor 6)
- SYNE2 (spectrin repeat containing nuclear envelope protein 2)
- KRT5 (keratin 5)

Lower abundance (99):
AASDHPPT, ABCF2, ADK, AIMP1, ARAP1, BKGD, BUD31, BYSL, C6orf132, CATSPER3, CBL, CDON, CHORDC1, CIC, CIT, COG2, COG4, COPS5, DDX20, DDX41, DHX29, DNAJC7, DNAJC9, DYNC1LI1, EHMT1,
ELAC2, ELMOD2, EML4, EP400, FRG1, GALE, GATAD2B, GMIP, GNPDA1, GPATCH4, IPO7, JUND, KIAA1143, KIF2A, MED4, NAA20, NCAPD2, NIF3L1, NSMCE2, NSMCE4A, NUDT9, NUP43, OGT, OPTN, PAIP1,
PAPSS1, PDE12, PDS5A, PGM2, PINX1, PITPNA, POC1B, POLD2, POLR2A, POM121C, PPM1A, PPP1CC, PPP1R12C, PRMT5, PSMB5, PSME4, PTPN11, PTPRF, RABEPK, RABL6, RANBP10, RANBP6, RANGAP1, RIN1, RPA2,
RSRC1, SETD1A, SIN3A, SMARCC1, SMC2, SMIM20, SRFBP1, SRPK1, SS18, SURF4, TEX14, TGFBR2, THOC2, TRAPPC3, TRIM59, TRO, TSG101, TTYH2, UBE2R2, UBQLN1, UCP1, WRAP53, XTBD1, ZFP36L1

Link: https://cellmodelpassports.sanger.ac.uk/passports/SIDM01165
